Organism: Canis lupus familiaris
Source: Gene Ontology annotations
Aspect: molecular function
Evidence codes: IEA electronic annotation

Genes annotated directly (1):
- ALG9 (ALG9 alpha-1,2-mannosyltransferase): enables, IEA

GO term: dol-P-Man:Man(8)GlcNAc(2)-PP-Dol alpha-1,2-mannosyltransferase activity
Catalysis of the reaction: an alpha-D-Man-(1->2)-alpha-D-Man-(1->2)-alpha-D-Man-(1->3)-[alpha-D-Man-(1->2)-alpha-D-Man-(1->3)-[alpha-D-Man-(1->6)]-alpha-D-Man-(1->6)]-beta-D-Man-(1->4)-beta-D-GlcNAc-(1->4)-alpha-D-GlcNAc-diphospho-di-trans,poly-cis-dolichol + a di-trans,poly-cis-dolichyl beta-D-mannosyl phosphate = an alpha-D-Man-(1->2)-alpha-D-Man-(1->2)-alpha-D-Man-(1->3)-[alpha-D-Man-(1->2)-alpha-D-Man-(1->3)-[alpha-D-Man-(1->2)-alpha-D-Man-(1->6)]-alpha-D-Man-(1->6)]-beta-D-Man-(1->4)-beta-D-GlcNAc-(1->4)-alpha-D-GlcNAc-diphospho-di-trans,poly-cis-dolichol + a di-trans,poly-cis-dolichyl phosphate + H+.
Identifier: GO:0052918
Parent terms: is a alpha-1,2-mannosyltransferase activity; is a GlcNAc(2)-PP-Dol mannosyltransferase activity
